# PMC3115056__F1

Organism: Homo sapiens
Source: Harmonizome dataset PFOCR Pathway Figure Associations 2023
Set type: pathway

Regulation of neural process growth, elaboration and structural plasticity by NF-κB. (Pathway Figure Optical Character Recognition, )

Genes (7):
NGF, SYK, LCK, CNTF, BDNF, TRADD, SRC

Study: PMC3115056
Link: https://pfocr.wikipathways.org/figures/PMC3115056__F1.html
